# retinitis pigmentosa 88

Organism: Homo sapiens
Source: Rat Genome Database disease ontology annotations
Evidence codes: IAGP association of genotype and phenotype

A retinitis pigmentosa characterized by night blindness and constriction of peripheral visual fields, with mildly reduced visual acuity that has material basis in homozygous or compound heterozygous mutation in the RP1L1 gene on chromosome 8p23.1.

Genes annotated directly (1):
- RP1L1 (RP1 like 1): IAGP from ClinVar; IAGP from OMIM; IAGP from ClinVar PMID:20826268; 1 more

Identifier: DOID:0112145
Synonyms: RP88
Parent terms: is a autosomal recessive disease; is a retinitis pigmentosa
